# Pelizaeus-Merzbacher-like disease due to GJC2 mutation

Organism: Homo sapiens
Source: Orphanet rare diseases and associated genes

Associated genes (1):
- GJC2 (gap junction protein gamma 2): disease-causing germline mutation(s), PMID:22669416 PMID:24374284

Identifier: ORPHA:280282
Parent terms: is a Pelizaeus-Merzbacher-like disease
